Organism: Mus musculus
Source: miEAA, miRWalk GO mature

microRNAs (4):
- mmu-miR-15a-5p
- mmu-miR-124-3p
- mmu-miR-136-5p
- mmu-miR-541-5p

microRNA set: GO0036002 pre mrna binding
